Organism: Homo sapiens
Source: Harmonizome dataset Rummagene Transcription Factor Associations 2026
Set type: transcription factor
Association: gene-transcription factor associations from automated text-mining of biomedical literature
Measurement: association by text-mining

Genes (47):
BICRA, BICRAL, GLIPR1, GLIPR1L1, GLIPR1L2, GLIPR2, GLIS1, GLIS2, GLIS3, GLMN, GLMP, GLO1, GLOD4, GLOD5, GLP1R, GLP2R, GLRA1, GLRA2, GLRA3, GLRB, GLRX, GLRX2, GLRX3, GLRX5, GLS,
GLS2, GLT1D1, GLT6D1, GLT8D1, GLT8D2, GLTP, GLTPD2, GLUD1, GLUD2, GLUL, GLYAT, GLYATL1, GLYATL2, GLYATL3, GLYCTK, GLYR1, GM2A, GMCL1, GMCL2, GMDS, GMEB1, NOP53

Gene set: PMC11328671-jitc-12-4-s003.pdf-126-GLI4_GLI4
Study: PMC11328671
